Organism: Macaca mulatta
Source: Gene Ontology annotations
Aspect: molecular function
Evidence codes: IEA electronic annotation

Genes annotated directly (1):
- LDHD: enables, IEA

Further genes annotated to more specific terms (8):
A0A5F7ZCS3, A0A5F8A282, LDHA, LDHAL6A, LDHAL6B, LDHB, LDHC, LOC696854

GO term: lactate dehydrogenase activity
Catalysis of the reaction: lactate + NAD+ = H+ + NADH + pyruvate.
Identifier: GO:0004457
Parent terms: is a oxidoreductase activity, acting on CH-OH group of donors
Child terms with annotated genes: D-lactate dehydrogenase activity (1); L-lactate dehydrogenase activity (8)
